GO term: 2-acylglycerol O-acyltransferase activity
Species: Macaca mulatta
Database: Gene Ontology annotations
Description: Catalysis of the reaction: acyl-CoA + 2-acylglycerol = CoA + diacylglycerol.
Identifier: GO:0003846
Parent terms: is a acylglycerol O-acyltransferase activity
Aspect: molecular function
Evidence codes: IBA biological aspect of ancestor; IEA electronic annotation

Genes annotated directly (1):
- MOGAT2 (monoacylglycerol O-acyltransferase 2): enables, IBA; IEA

Genes annotated directly: enables, IEA (5):
DGAT1 DGAT2 LPGAT1 MOGAT1 MOGAT3
